ZBTB24 (zinc finger and BTB domain containing 24)
Homo sapiens, ChEA3, ARCHS4 co-expression library

Content: the 300 genes whose expression follows the factor's most closely across public RNA-seq samples

Co-expressed genes (300):
IGHV3-20 OR1E1 IKZF1 B2M STK4 CYTIP RBL2 SP140 PTPRC FCMR P2RY8 BCL2 P2RY10 CD6 DOCK2 TRIM22 RCSD1 DAB2IP LCP1 CYTH1 CYLD RTL8C DOCK8 MDN1 PPP4R3A
LY75 NUFIP2 SMCHD1 NUP153 SLC25A1P1 DDX21 RHOC PAX5 CD48 ETS1 RESF1 SRSF7 CXCR4 DOCK10 RANBP2 FNBP1 TMEM131L RHOH CD5 CD3E EMB PIK3IP1 GVINP1 ANAPC1 RASSF5
ITGA4 SF3B1 ELK4 PCED1B GNPTAB LAMB2 ZC3H12D CD28 PASK BTLA CARD11 ZNF800 NIPBL ZNF101 ATM PDLIM7 RORA S1PR1 NSD1 MAPRE3 TSPAN9 PDCD2 MBNL1 NLGN2 CHD1
TCF7 NHERF2 GDI1 HAUS3 MAP3K1 BCL2L2 NUCB1 SMG1 CD151 BLK CRLF3 TTF2 IL16 SLC38A1 CDC42SE2 RNF125 LRRFIP1 ZNF358 ANKRD44 TPR ADCY6 G3BP1 LCK SMG1P1 PLOD1
RBM15 IL7R CD37 SRSF2 WAPL REST GPC1 HEATR1 MCUB SPN HLA-H PRKDC HELB HIVEP1 PTTG1IP BTG1 DDR1 ATP6V0A2 ELF1 MTSS2 JMJD1C CIITA PRDX5 LEPROTL1 ACAP1
HASPIN ICE1 ITK PPP2R1A PIM2 TRABD2A MALT1 AFG2A APP CLEC2D DENND1C CCDC88C TOM1L2 SPARC PDE7A CDC42EP4 PLXNB2 NUP50 CLIP3 RIF1 JAK3 TRBC1 ATN1 TMC8 CADM4
TRPM7 KDM2B CTIF SP100 NIBAN3 ARHGAP25 ARHGDIB TIMP2 SASH3 PRPF40A CDK12 LEF1 TRAF3IP3 ARHGEF17 LNPEP RASA2 SP110 STK17B ARHGAP15 EPC1 CYB5R3 ZBTB11 OBSL1 CLEC17A INPP5D
QTRT2 PPRC1 SORBS3 LIMD2 RASAL3 DKK3 RASGRP1 LGALS3BP AGPAT1 ABLIM3 STK17A TAF2 MSH6 MAP4K1 CTNNA1 PLEKHA2 SMCR8 TAX1BP3 TBC1D10C DDX18 UBR5 EPB41L1 NPTN HCLS1 PTMS
TOPBP1 DNAJB2 SEZ6L2 NRSN2 CNOT1 DENND4A MAP4 RASSF3 CTCF STK10 HNRNPU ACAP3 CHPF EXOC8 SSH2 TPP2 NOP14 SEPTIN1 WBP2 SCARB2 CASP8 FAM234A EHD2 CUEDC1 WDFY4
PABPC1P12 SLC25A1P4 CHD2 CD79A FOXO1 NLRC3 CD247 USP7 AP2M1 AKNA CLSTN1 AKAP13 KRR1 MYO1G DOCK11 CRIP2 PDE3B PPP1R16B MAGED1 CD96 CARMIL2 TNS2 RRP1B RTN3 CHAMP1
FYB1 CCR4 EIF2AK2 ZAP70 CYP2C60P PTPRCAP NDRG4 GRINA SYNRG BCLAF1 SRSF10 NIBAN2 PLPPR2 NDST1 FNBP4 LRRC8C CDH2 RBM12 BSG IL12RB1 CCNT1 ELF2 SEPTIN5 PIK3CD APLP1
FAM219A MGA REL PTPRF PRRT2 GIPC1 ADPGK NUP210 PRKX TRBC2 PRDM2 CD3D VAT1 IL21R NUP205 MCMBP RCAN3 PFN2 TCF20 RNMT ARHGAP19 JARID2 NFE2L1 ZC3HAV1 THAP12
